Organism: Homo sapiens
Source: Rat Genome Database disease ontology annotations
Evidence codes: EXP inferred from experiment; IAGP association of genotype and phenotype

Genes annotated directly (3):
- SOD2 (superoxide dismutase 2): EXP from CTD PMID:23266196
- AGK (acylglycerol kinase): EXP from CTD PMID:23266196; IAGP from ClinVar; IAGP from OMIM; 7 more
- TKFC (triokinase and FMN cyclase): IAGP from ClinVar PMID:25741868

Disease: Sengers syndrome
A mitochondrial DNA depletion syndrome that is characterized by congenital cataracts, hypertrophic cardiomyopathy, skeletal myopathy, exercise intolerance, and lactic acidosis, but normal mental development, and has material basis in autosomal recessive inheritance of homozygous or compound heterozygous mutation in the acylglycerol kinase gene on chromosome 7q34.
Identifier: DOID:0080132
Synonyms: cataract and cardiomyopathy; mitochondrial DNA depletion syndrome 10; mitochondrial DNA depletion syndrome 10 (cardiomyopathic type); MTDPS10
Parent terms: is a cardiomyopathy; is a autosomal recessive disease; is a mitochondrial DNA depletion syndrome; is a cataract
